Organism: Homo sapiens
Source: ChEA3 tissue library, upper GI
Content: genes co-expressed with the factor in samples of this tissue

Co-expressed genes (300):
FABP5P2, RP11-270C12.3, RGR, AP000361.2, EEF1GP8, NLRP12, RP11-106J23.1, SURF2, RPS2P24, RPL7AP34, RP11-16E23.4, KRT42P, BTNL2, CTD-2651B20.2, FGF18, CLCF1, AC093698.1, AC004556.1, NDST4, RPL5P11, RP11-572F4.1, ZNF347, SPRY4, RPL5P14, PCMTD1P2,
PKNOX1, RP11-44F21.4, PRR13P5, RP11-365D9.1, RP3-405J10.5, HLA-DRB6, COX7A2, AC093106.4, ATP5PDP4, SLC27A5, RP11-140L24.3, TMEM100, WFDC2, UQCC2, RPS10P28, RP4-581O6.1, ZNF141, RP11-511H9.3, LIN7C, PDE11A, ZNF415, TSHZ3, MTND2P8, SCGB1A1, SINHCAFP2,
DZIP1, TERB2, RP11-392P7.1, RP11-377D9.1, RP11-706O15.8, ZNG1F, PRND, SLCO1C1, MIA, RPL35P1, AC010646.3, RP11-543B16.1, CCDC102A, RP5-890O15.3, LYN, CTD-2245F17.3, HACD1, PEX3, KCTD9P4, SNCG, CTD-2287O16.1, TEX56P, TVP23A, SIDT1, ANKLE1,
GFRAL, TMEM39B, RP11-102M11.1, DNAJC5B, RP11-734J24.1, WNT9B, RPL17P41, AC005086.2, ATP1B4, RPL34P31, ZNHIT6, NDE1P2, MANSC1, ZSCAN32, MTFR1L, CTC-454I21.3, CYS1, SLC36A2, BOLL, UBE2J2, RAX2, SPRYD7, RP11-26H16.1, RP11-324H7.1, SNX31,
SDHAF3, CHN2, FAM197Y9, FAM193A, RP11-209M4.1, FANCC, TRIP11, DDHD2, TNFSF11, DGCR6, RP1-199J3.5, AIPL1, PMS2CL, SPAG4, RBM5, RP11-64K12.1, RP11-529H20.3, HOXB8, TLR10, RP11-883G10.1, RPS15A, RPEL1, AMOT, BRMS1L, UTP3,
C4orf36, ZBTB21, RIMKLA, SIRPB1, DMBX1, SHISA7, MROH8, ADGRL2, RPL4P6, MYCBPAP, SNAI2, TMEM64, NPIPB4, ZNF503, FBXL13, RRN3P1, CCDC127, POMP, TMEM219, RPL5P15, ITK, MUTYH, NDUFA6, HMG20B, HOXB5,
NAP1L4P1, TMEM243, SREK1, FSTL4, IDO2, SLC25A46, CIPC, RP11-428G5.7, RP11-550C4.4, ITGA11, TBX2, CADM4, RIMKLBP2, MASP2, ZNF610, DHDDS, RHOBTB1, ALOX5, FSCN3, RPL28, ZNF831, PGM3, RPS6P25, ANAPC10, RP5-1028K7.3,
PECR, NMNAT1, MPV17L, HSD17B1, STRBP, B3GALT5, RP1-228H13.1, NUDT17, APBA3, MRI1, CENATAC, UBL5, DNAJC16, RPL29P25, RP11-592N21.1, RPL7AP31, MTA3, TMEM208, LRRCC1, RP11-678L1.1, ZNF850, POGLUT2, RAB38, RP11-624D20.1, ACSM2A,
SELENOH, SNURF, SHCBP1L, ARGLU1, RNASET2, RPP30, ATP5F1EP2, CAPN12, TSPAN6, SELENOF, LCA5, MTND1P22, RAB3IP, AC136289.1, ZNF107, SLC35D4, C10orf143, RPL10AP6, ZNF568, NOSIP, MCTS2, POTEJ, CCNY, LRRC25, CEP162,
MAPDA, PRR5L, ZNF334, DDIT3, NRIP1, CDKN1C, ZNF785, DDX53, PYCARD, PLA2G4B, AKR7L, ZNF728, EBF4, FAM50B, ZNF180, NKAPD1, HMGB1P11, LURAP1, AGBL5, RNF24, MAS1, SUMO4, ST20-MTHFS, NT5C3A, RP11-302F12.1,
RP11-52B19.10, TTC14, CHST9, TCF25, AC091493.1, RP11-551L14.4, UIMC1, INIP, RPS20P21, AGMAT, MCPH1, PHF7, SPINK9, TRIM52, RPS18, ZNF467, PAPOLG, GJA4, SDCBP2P1, ZNF540, ARMH3, THAP2, RPS5, OR52I2, USP24P1,
CTD-2349B8.1, ILKAP, SARS2, MAGEL2, PKNOX2, MCMDC2, UTP14C, PAOX, OPN1LW, RP11-529A4.7, CTB-161J7.2, MTND1P29, PIAS3, NUP42, DMC1, CDC20B, CHRNE, ZNF724, ZNF526, TBC1D3P6, CEP63, MAPK7, RP11-667M19.9, FNIP2, WNT11

Transcription factor: ZNF253 (zinc finger protein 253)
